Organism: Homo sapiens
Source: Harmonizome dataset HMDB Metabolites of Enzymes
Set type: metabolite
Association: protein-metabolite associations by manual literature curation
Measurement: association by literature curation

Genes (34):
- APOA1 (apolipoprotein A1)
- APOA4 (apolipoprotein A4)
- APOA5 (apolipoprotein A5)
- APOB (apolipoprotein B)
- APOC3 (apolipoprotein C3)
- APOE (apolipoprotein E)
- CD36 (CD36 molecule (CD36 blood group))
- CEL (carboxyl ester lipase)
- CES1 (carboxylesterase 1)
- CETP (cholesteryl ester transfer protein)
- CPT1A (carnitine palmitoyltransferase 1A)
- CPT1B (carnitine palmitoyltransferase 1B)
- CPT2 (carnitine palmitoyltransferase 2)
- DGAT1 (diacylglycerol O-acyltransferase 1)
- DGAT2 (diacylglycerol O-acyltransferase 2)
- LIPA (lipase A, lysosomal acid type)
- LIPC (lipase C, hepatic type)
- LIPE (lipase E, hormone sensitive type)
- LIPF (lipase F, gastric type)
- LIPG (lipase G, endothelial type)
- LPL (lipoprotein lipase)
- MGLL (monoglyceride lipase)
- MOGAT1 (monoacylglycerol O-acyltransferase 1)
- MOGAT2 (monoacylglycerol O-acyltransferase 2)
- MOGAT3 (monoacylglycerol O-acyltransferase 3)
- MTTP (microsomal triglyceride transfer protein)
- P4HB (prolyl 4-hydroxylase subunit beta)
- PLB1 (phospholipase B1)
- PNLIP (pancreatic lipase)
- PNLIPRP1 (pancreatic lipase related protein 1)
- PNLIPRP2 (pancreatic lipase related protein 2 (gene/pseudogene))
- PNPLA3 (patatin like domain 3, 1-acylglycerol-3-phosphate O-acyltransferase)
- PNPLA4 (patatin like domain 4, phospholipase and triacylglycerol lipase)
- SLC27A1 (solute carrier family 27 member 1)

Gene set: TG(18:0/20:5(5Z,8Z,11Z,14Z,17Z)/20:5(5Z,8Z,11Z,14Z,17Z))
Link: http://www.hmdb.ca/metabolites/HMDB45393
